# Dendrite protrusion

Organism: Rattus norvegicus
Source: miEAA, RNALocate mature

microRNAs (1):
rno-miR-142-5p
